Marmota caligata: curated Gene Ontology annotations
Source: UniProt-GOA
Evidence codes: ISS sequence or structural similarity

mitochondrial inner membrane (cellular component, GO:0005743)
- MT-CYB (Cytochrome b): located in, ISS
